KCNMB1 (Homo sapiens): relations recorded in curated interaction databases

KCNMB1 interacts with CLCA1 (BioGRID/HPRD) [PMID 11994272]; CYB5A (BioGRID) [PMID 31536960]; EWSR1 (IntAct/BioGRID/HPRD) [PMID 16189514]; KCNMA1 (BioGRID/HPRD) [PMID 8006036, 23255603]; MT-CO1 (HPRD) [PMID 16002321]; RIGI (BioGRID) [PMID 32513696]; STX8 (IntAct/BioGRID) [PMID 32296183]; TBXA2R (BioGRID) [PMID 23255603]; VAV1 (IntAct) [PMID 31585087].